positive regulation of mini excitatory postsynaptic potential
Homo sapiens, Gene Ontology annotations

Any process that increases the frequency, rate or extent of mini excitatory postsynaptic potential. Mini excitatory postsynaptic potential is a process that leads to a temporary increase in postsynaptic potential due to the flow of positively charged ions into the postsynaptic cell, induced by the spontaneous release of a single vesicle of an excitatory neurotransmitter into the synapse.

Identifier: GO:0061885
Parent terms: is a regulation of mini excitatory postsynaptic potential; is a positive regulation of excitatory postsynaptic potential
Regulates: positively regulates mini excitatory postsynaptic potential
Aspect: biological process
Evidence codes: IEA electronic annotation; IGI genetic interaction

Genes annotated directly (1):
- ADRB2 (adrenoceptor beta 2): involved in, IEA

Complexes and other annotated entities (1):
- Amyloid-beta protein 42 complex: involved in, IGI with UniProtKB:P18762 (occurs in neuron) PMID:20395454
